Short metatarsal
Homo sapiens, Enrichr library DisGeNET

Set type: genes associated with a disease
Resource: https://www.disgenet.org

Genes (32):
- B3GLCT (beta 3-glucosyltransferase)
- BMPR1B (bone morphogenetic protein receptor type 1B)
- CANT1 (calcium activated nucleotidase 1)
- CHSY1 (chondroitin sulfate synthase 1)
- COL2A1 (collagen type II alpha 1 chain)
- DYM (dymeclin)
- FGFR1 (fibroblast growth factor receptor 1)
- FGFR2 (fibroblast growth factor receptor 2)
- FLNA (filamin A)
- FLNB (filamin B)
- GDF5 (growth differentiation factor 5)
- GNAS (GNAS complex locus)
- HOXD13 (homeobox D13)
- IFT52 (intraflagellar transport 52)
- KCNJ2 (potassium inwardly rectifying channel subfamily J member 2)
- MAP3K7 (mitogen-activated protein kinase kinase kinase 7)
- NPR2 (natriuretic peptide receptor 2)
- PDE4D (phosphodiesterase 4D)
- POC1A (POC1 centriolar protein A)
- PORCN (porcupine O-acyltransferase)
- PRKAR1A (protein kinase cAMP-dependent type I regulatory subunit alpha)
- PRMT7 (protein arginine methyltransferase 7)
- PTHLH (parathyroid hormone like hormone)
- RAB33B (RAB33B, member RAS oncogene family)
- RBPJ (recombination signal binding protein for immunoglobulin kappa J region)
- SALL1 (spalt like transcription factor 1)
- SIL1 (SIL1 nucleotide exchange factor)
- SMARCA2 (SWI/SNF related BAF chromatin remodeling complex subunit ATPase 2)
- TBL1XR1 (TBL1X/Y related 1)
- TCF4 (transcription factor 4)
- TRPS1 (transcriptional repressor GATA binding 1)
- VPS13B (vacuolar protein sorting 13 homolog B)
